# Increased Fibroblast Proliferation MP:0011703

Organism: Mus musculus
Source: Enrichr library MGI Mammalian Phenotype Level 4 2024
Set type: genes associated with a phenotype
Resource: http://www.informatics.jax.org/

Genes (41):
- Acp1 (acid phosphatase 1, soluble)
- Dok1 (docking protein 1)
- Cacybp (calcyclin binding protein)
- Cbx7 (chromobox 7)
- Ccdc80 (coiled-coil domain containing 80)
- Cdkn1a (cyclin dependent kinase inhibitor 1A)
- Cdkn2a (cyclin dependent kinase inhibitor 2A)
- Cdkn2b (cyclin dependent kinase inhibitor 2B)
- Col17a1 (collagen, type XVII, alpha 1)
- Fbxo4 (F-box protein 4)
- Fgfr3 (fibroblast growth factor receptor 3)
- Gadd45a (growth arrest and DNA-damage-inducible 45 alpha)
- Hint1 (histidine triad nucleotide binding protein 1)
- Hmgn1 (high mobility group nucleosomal binding domain 1)
- Hsd11b1 (hydroxysteroid 11-beta dehydrogenase 1)
- Htatip2 (HIV-1 Tat interactive protein 2)
- Ing1 (inhibitor of growth family, member 1)
- Ip6k2 (inositol hexaphosphate kinase 2)
- Lats1 (large tumor suppressor)
- Lum (lumican)
- Mdm2 (MDM2 proto-oncogene)
- Ndrg2 (N-myc downstream regulated gene 2)
- Nono (non-POU-domain-containing, octamer binding protein)
- Nupr1 (nuclear protein transcription regulator 1)
- Pak2 (p21 (RAC1) activated kinase 2)
- Patz1 (POZ (BTB) and AT hook containing zinc finger 1)
- Pcbp4 (poly(rC) binding protein 4)
- Pdgfra (platelet derived growth factor receptor, alpha polypeptide)
- Phf14 (PHD finger protein 14)
- Pml (promyelocytic leukemia)
- Rangrf (RAN guanine nucleotide release factor)
- Rb1 (RB transcriptional corepressor 1)
- Rbl1 (RB transcriptional corepressor like 1)
- Ski (ski proto-oncogene)
- Sulf1 (sulfatase 1)
- Sulf2 (sulfatase 2)
- Taf4 (TATA-box binding protein associated factor 4)
- Tnf (tumor necrosis factor)
- Trp53 (transformation related protein 53)
- Usp11 (ubiquitin specific peptidase 11)
- Vcl (vinculin)
